Organism: Mus musculus
Source: TFLink, small-scale evidence

Targets (3):
- Pou4f1 (POU domain, class 4, transcription factor 1): inferred by curator [TRRUST]; PMID 18400903, 29087512
- Drgx (dorsal root ganglia homeobox): inferred by curator [TRRUST]; PMID 25138281, 29087512
- Ret (ret proto-oncogene): inferred by curator [TRRUST]; PMID 23804090, 29087512

Transcription factor: Tlx3 (T cell leukemia, homeobox 3)
